Organism: Rattus norvegicus
Source: Rat Genome Database disease ontology annotations
Evidence codes: IAGP association of genotype and phenotype

Genes annotated directly (1):
- Kng1 (kininogen 1): IAGP PMID:11208766

Disease: Kininogen Deficiency, High Molecular Weight and Low Molecular Weight
Identifier: DOID:9007477
Parent terms: is a blood protein disease
